Organism: Homo sapiens
Source: ChEA3 tissue library, retina
Content: genes co-expressed with the factor in samples of this tissue

Co-expressed genes (300):
TCF19, AKR1B1, TNFAIP2, HAS3, ESPL1, BIRC3, TPX2, ADGRG6, EFNA1, TEX13B, ZC3H12A, COXFA4L3, FRMD8, RBM17P1, CCNF, LRRN4, ME2P1, PLAU, KIF18B, TINAGL1, OAS3, CH507-9B2.1, STIL, ITPR3, NPM1P50,
RP13-39P12.2, KLRC4, COX6B1P3, CCL20, KLRC2, RP6-191P20.3, CXCL1, RFWD3, CRIP1, AC007919.19, ECE1, FAM133CP, SHC1, TGFA, YBX1P8, BAIAP2L1, SERPINA6, HNF1B, FANCA, RP13-644M16.5, ITGB3, TNF, HOXD11, RP5-1049G16.4, KLRC3,
HOXD10, NFKB2, RPS4XP10, SERBP1P4, HELZ2, RANGAP1, OR2AT2P, RP11-391L3.5, CDC45, PLEK2, MYEOV, GNL3L, KIRREL1, SF3B3, MCM5, H2AB3, SHH, AC013410.1, CCNE1, ICAM1, KLRC4-KLRK1, PDZK1IP1, RP11-182I10.1, SQOR, GCN1,
AC013410.2, RP5-1174J21.2, UBASH3B, NCAPG2, OR2AT4, RP11-467P22.5, RP5-1041C10.3, RP13-26D14.2, TRIO, CKLF, RTEL1, CTD-2522E6.4, CD37, RPS6KA1, KIF2C, PEDS1-UBE2V1, IL17C, APOBEC3B, PFN1, PDGFB, CDC25B, LRP5L, UGT2B7, CCT5, GART,
RECQL4, SHMT1, HASPIN, HMSD, RP11-758B24.1, LAMB3, AHNAK, AL356585.1, AL356585.2, MYO19, HAVCR1, LIF, RIGI, NDE1, RP4-620E11.4, CARS1P2, ABTB2, RAPGEF3, NLRP3P1, FDX1P1, SLC48A1, ZNF587P1, TINAG, ANKRD20A11P, ENO1,
PAX2, NCAPD2, RP11-292B8.2, HMGB2P1, RBM22P3, RELB, PLP2, MICB, UBE2CP3, AADACL2, ZNFX1, MTHFD1, RP11-383F6.1, RP11-231N9.1, ZNF335, NAP1L4P1, ICOSLG, RP11-709A23.2, EIF3FP1, NDUFA9P1, HIGD1AP6, IFNGR2, CDT1, RP11-1029M24.4, RP11-129B9.2,
LL22NC03-88E1.17, DNAJB6, RP11-429A20.2, FKBP1A, ANO6, RP11-812I20.2, IFNAR2, CXCL2, RP11-161H23.10, TNFSF18, NSUN2, CD40, INCENP, MRPL42P6, EBI3, RBMX2P2, CENPI, AURKB, HOXC9, TARS1, YBX1P7, PKN3, IL22RA1, RP11-423E7.1, NUP155,
RP11-365D23.4, MICAL3, RP11-164H5.1, NFU1P2, TICRR, MTND1P32, CBS, ATP5MFP1, SFN, SPMAP2, HROB, VWDE, RPL31P58, NCOA3, ADAT1, JAK1, HORMAD1, RP11-479G22.7, HMGN1P17, BICC1, RP4-560B9.6, RP1-168P16.3, P2RX5, SMURF1, TP73,
TGM2, RP11-277P12.6, PGAM1P7, TSPAN18, RP11-198M15.1, AK2, CHST7, MED14, CLDN1, RAD54L, SBNO2, TNFRSF10A, RP1-308E4.1, TIMD4, ZFP64, DIAPH1, GCNT7, SECTM1, MELK, ATAD2, YRDCP1, SUCNR1, NUP210, RPL7P57, HDAC1,
KRT18P5, USP31, KIF4A, TXLNA, CTA-313A17.2, POLD1, APOOP1, IER3, FERMT1, RBM17P2, OSMR, TNIP1, CNTNAP3, RBMS2P1, GPRC5D, VDR, WNT7B, AL590762.10, KLHDC4, AL589743.1, RBM17P3, RBPMSLP, CH507-9B2.5, POLE, RP4-597J3.1,
RP11-356I18.1, CCHCR1, S100A6, HJURP, MFSD1P1, DRC10, SUV39H1, NUP188, SLC4A11, HUWE1, IFITM9P, LMNB2, POU5F1, RP11-686G8.1, COLGALT1, RP11-312P21.2, RP11-384L8.2, HIGD1AP16, DLG5, LAT2, AIMP1P2, MOB3A, RP11-11M20.2, RPL23AP70, RIMKLBP1,
RP11-560I19.2, IRAK2, ERCC6L, EGFR, PSMD10P1, RP11-343C2.10, MTMR12, C3, GSPT1, ASLP1, GJC1, CCNJP2, CEP72, DUXAP9, JPT2, OR2A7, A4GALT, CTD-2265D6.2, SATB2, MAPK11, CPNE1, PRKAG2, MYO1C, RBP5, AC083855.5

Transcription factor: MYBL2 (MYB proto-oncogene like 2)
